ZFP41 (ZFP41 zinc finger protein)
Homo sapiens, ChEA3 tissue library, fibroblast

Content: genes co-expressed with the factor in samples of this tissue

Co-expressed genes (300):
CDC42BPB, CLSTN1, SCAF1, MGRN1, MLLT1, ATXN7L3, CIC, CEP170B, INTS1, PCNX3, RAB11FIP3, PLXNA1, TMEM259, PLXNB2, WIZ, ZBTB7B, TNRC18, MEGF8, WDTC1, MINK1, AP2A1, ZC3H7B, PPP1R9B, ZFAND3, TAOK2,
CNOT12, SLC38A10, USF2, RAPGEF1, CIZ1, PRR12, SKI, ZNF865, TRAF7, MAP7D1, BTBD2, SEC16A, CSNK1G2, CAPN15, ABL1, SBNO2, TLE5, HIRA, ERF, USP20, PIP5K1C, NELFB, REXO1, RABL6, DLG4,
PPP1R12C, PLEKHM2, GPR107, BCL9L, PPP6R1, ZDHHC8, CARM1, NCOR2, RP11-958N24.1, TFE3, RP11-1212A22.1, ZMIZ2, ZNF512B, MTA1, PRRC2A, ARHGAP23, TMEM250, SCRIB, DGKZ, ANAPC2, SLC4A2, ZNF598, MAPKAPK2, ATN1, NDST1,
SYMPK, PKD1, NACC1, BAG6, RPTOR, KMT2B, EXOC7, NLGN2, INF2, NFE2L1, UBXN6, LLGL1, BCAR1, UPF1, MIB2, SYDE1, TTYH3, ABCA2, RAB35, INPPL1, STRN4, ARHGEF11, FBRS, SRC, PIP4K2B,
MAST2, SCAP, RGP1, TMEM184B, GNA11, CCAR2, PIEZO1, FLNA, ATXN2L, ZSWIM8, EPN1, GRK2, NUMA1, RRBP1, PNPLA6, NUCB1, LEMD2, UBTF, KMT2D, KLF16, SUPT6H, CLCN7, DVL3, NCKAP5L, LZTS2,
MYO9B, C15orf62, CLPTM1, GRINA, SUPT5H, POLR2A, DNAJB2, NEURL4, SMG5, SELENON, RAI1, EVI5L, CLIP2, GNAI2, BLTP2, FKBP8, TECPR2, TBKBP1, AP2A2, FBRSL1, CUEDC1, KDM2A, LRP1, DNM2, GNB1,
CTIF, TSC22D4, KIRREL1, PGAP6, MAN2B1, ANKRD52, NSMF, LAMP1, PEX5, DGCR2, TNK2, MARK4, AKT1, PHRF1, ARHGEF2, SH3GLB2, REPIN1, KDM4B, TRRAP, TLN1, ZNF777, PACS1, TNPO2, MPRIP, PKD1P1,
GBF1, DAB2IP, BAHCC1, EML3, DLST, PTPA, LAMB2, CICP14, AP3D1, ZBTB4, PLEC, SAMD4B, SLC2A4RG, GANAB, MRC2, FZR1, CLUH, ABHD17A, SH2B1, RARA, ARHGAP35, ARFGAP1, GNB2, FLII, MLLT6,
GATAD2A, POFUT2, MED25, FKBP10, PLXND1, SF1, ARAP1, MAP4, SBF1, MOGS, TMEM240, FBXL19, ZBTB47, MGAT1, RXRA, ACTN4, TEKTIP1, HTT, PRKCSH, UBALD1, ZNF646, PPP6R2, SLC12A4, TMEM94, ADCY6,
NIBAN2, ZNF358, PBX2, MYO1C, ZER1, HSPG2, RAB11FIP5, TBC1D9B, DVL1, LASP1, GNA12, GALNT2, EIF4G1, OSBPL5, TRIM8, PKN1, SDF4, FURIN, HDAC7, APP, STK11, ACIN1, ADD1, LRFN4, PIK3R2,
SCYL1, MGAT4B, U2AF2, ULK1, CHTF8, MICALL1, SPEG, ADGRA2, LONP1, TMEM63B, ATRN, KIFC2, ATP2A2, SRCAP, CTDNEP1, DAPK3, CHPF2, FSCN1, PI4KA, EEF2, HNRNPUL2-BSCL2, CACTIN, CREBBP, GIPC1, LRP10,
GTPBP6, SND1, ZBTB22, UBE2Z, ERGIC1, ARHGDIA, HNRNPUL1, CASKIN2, USP35, BAHD1, APH1A, LMF2, STIM1, PRKACA, PRRC2B, SORBS3, KHSRP, ABR, MEF2D, SRRM2, CENPB, HCFC1, ELK1, NOMO1, ZFTRAF1
